# distended duodenum

Organism: Mus musculus
Source: Mouse Genome Informatics, Mammalian Phenotype annotations of single-gene genotypes

an expansion in the volume of the portion of the small intestine that extends from the pyloris to the junction with the jejunum, as by stretching or distention

Genes whose perturbation gives this phenotype (4):
- Celsr3 (cadherin, EGF LAG seven-pass G-type receptor 3): Celsr3<tm1Agof>/Celsr3<tm1Agof> PMID:15778712
- Dennd5b (DENN domain containing 5B): Dennd5b<em1Smgo>/Dennd5b<em1Smgo> PMID:30837651
- Gdnf (glial cell line derived neurotrophic factor): Gdnf<tm1Bbd>/Gdnf<tm1Bbd> PMID:8657306; Gdnf<tm2Bbd>/Gdnf<tm2Bbd> PMID:8657306
- Smtn (smoothelin): Smtn<tm1Gve>/Smtn<tm1Gve> PMID:16285958

Identifier: MP:0011881
Parent terms: is a abnormal duodenum morphology; is a dilated small intestine
